Curated gene-disease associations, Comparative Toxicogenomics Database
Organism: Homo sapiens
Each line gives the genes, then the name.

DNM1 (OMIM 616346) -> DEVELOPMENTAL AND EPILEPTIC ENCEPHALOPATHY 31A
KCNA2 (OMIM 616366) -> DEVELOPMENTAL AND EPILEPTIC ENCEPHALOPATHY 32
EEF1A2 (OMIM 616409) -> DEVELOPMENTAL AND EPILEPTIC ENCEPHALOPATHY 33
SLC12A5 (OMIM 616645) -> DEVELOPMENTAL AND EPILEPTIC ENCEPHALOPATHY 34
ITPA (OMIM 616647) -> DEVELOPMENTAL AND EPILEPTIC ENCEPHALOPATHY 35
ALG13 (OMIM 300884) -> DEVELOPMENTAL AND EPILEPTIC ENCEPHALOPATHY 36
FRRS1L (OMIM 616981) -> DEVELOPMENTAL AND EPILEPTIC ENCEPHALOPATHY 37
ARV1 (OMIM 617020) -> DEVELOPMENTAL AND EPILEPTIC ENCEPHALOPATHY 38
GUF1 (OMIM 617065) -> DEVELOPMENTAL AND EPILEPTIC ENCEPHALOPATHY 40
SLC1A2 (OMIM 617105) -> DEVELOPMENTAL AND EPILEPTIC ENCEPHALOPATHY 41
CACNA1A (OMIM 617106) -> DEVELOPMENTAL AND EPILEPTIC ENCEPHALOPATHY 42
GABRB3 (OMIM 617113) -> DEVELOPMENTAL AND EPILEPTIC ENCEPHALOPATHY 43
UBA5 (OMIM 617132) -> DEVELOPMENTAL AND EPILEPTIC ENCEPHALOPATHY 44
GABRB1 (OMIM 617153) -> DEVELOPMENTAL AND EPILEPTIC ENCEPHALOPATHY 45
GRIN2D (OMIM 617162) -> DEVELOPMENTAL AND EPILEPTIC ENCEPHALOPATHY 46
FGF12 (OMIM 617166) -> DEVELOPMENTAL AND EPILEPTIC ENCEPHALOPATHY 47
AP3B2 (OMIM 617276) -> DEVELOPMENTAL AND EPILEPTIC ENCEPHALOPATHY 48
DENND5A (OMIM 617281) -> DEVELOPMENTAL AND EPILEPTIC ENCEPHALOPATHY 49
SPTAN1 (OMIM 613477) -> DEVELOPMENTAL AND EPILEPTIC ENCEPHALOPATHY 5
CAD (OMIM 616457) -> DEVELOPMENTAL AND EPILEPTIC ENCEPHALOPATHY 50
MDH2 (OMIM 617339) -> DEVELOPMENTAL AND EPILEPTIC ENCEPHALOPATHY 51
SCN1B (OMIM 617350) -> DEVELOPMENTAL AND EPILEPTIC ENCEPHALOPATHY 52
SYNJ1 (OMIM 617389) -> DEVELOPMENTAL AND EPILEPTIC ENCEPHALOPATHY 53
HNRNPU (OMIM 617391) -> DEVELOPMENTAL AND EPILEPTIC ENCEPHALOPATHY 54
KCNQ2 (OMIM 613720) -> DEVELOPMENTAL AND EPILEPTIC ENCEPHALOPATHY 7
DPH1 (OMIM 616901) -> DEVELOPMENTAL DELAY WITH SHORT STATURE, DYSMORPHIC FACIAL FEATURES, AND SPARSE HAIR 1
GDF5 (PMID 18947434) -> DEVELOPMENTAL DYSPLASIA OF THE HIP 1
RPL26 (OMIM 614900) -> DIAMOND-BLACKFAN ANEMIA 11
RPL15 (OMIM 615550) -> DIAMOND-BLACKFAN ANEMIA 12
RPS29 (OMIM 615909) -> DIAMOND-BLACKFAN ANEMIA 13
TSR2 (OMIM 300946) -> DIAMOND-BLACKFAN ANEMIA 14 WITH MANDIBULOFACIAL DYSOSTOSIS
RPS28 (OMIM 606164) -> DIAMOND-BLACKFAN ANEMIA 15 WITH MANDIBULOFACIAL DYSOSTOSIS
RPL27 (OMIM 617408) -> DIAMOND-BLACKFAN ANEMIA 16
RPS27 (OMIM 617409) -> DIAMOND-BLACKFAN ANEMIA 17
RPL5 (OMIM 612561) -> DIAMOND-BLACKFAN ANEMIA 6
SLC9A3 (OMIM 616868) -> DIARRHEA 8, SECRETORY SODIUM, CONGENITAL
PNKP (PMID 20118933); WRN (PMID 29616805) -> DNA Repair-Deficiency Disorders
ABCB6 (OMIM 615402) -> DYSCHROMATOSIS UNIVERSALIS HEREDITARIA 3
TERT (OMIM 613989) -> DYSKERATOSIS CONGENITA, AUTOSOMAL DOMINANT 2
TINF2 (OMIM 613990) -> DYSKERATOSIS CONGENITA, AUTOSOMAL DOMINANT 3
